Organism: Homo sapiens
Source: Rat Genome Database disease ontology annotations
Evidence codes: EXP inferred from experiment; IAGP association of genotype and phenotype

Genes annotated directly (1):
- KLC2 (kinesin light chain 2): EXP from CTD; IAGP from ClinVar; IAGP from OMIM; 2 more

Disease: SPOAN syndrome
A neurodegenerative disease characterized by spastic paraplegia, axonal neuropathy, dysarthria, acoustic startle, and congenital optical atrophy and that has material basis in homozygous mutation in the KLC2 gene on chromosome 11q13.2.
Identifier: DOID:0060491
Synonyms: KLC2-RELATED CONDITION; spastic paraplegia, optic atrophy, and neuropathy; spastic paraplegia, optic atrophy, and neuropathy syndrome; spastic paraplegia, optic atropy, and neuropathy; spastic paraplegia, optic atropy, and neuropathy syndrome
Parent terms: is a autosomal recessive disease; is a syndrome; is a motor peripheral neuropathy; is a optic atrophy; is a paraplegia
